# positive regulation of retrograde transport, endosome to Golgi

Organism: Homo sapiens
Source: Gene Ontology annotations
Aspect: biological process
Evidence codes: IDA direct assay; NAS non-traceable author statement

Any process that activates or increases the frequency, rate or extent of retrograde transport, endosome to Golgi.

Genes annotated directly (2):
- EIPR1 (EARP complex and GARP complex interacting protein 1): involved in, IDA PMID:27440922
- PRKN (parkin RBR E3 ubiquitin protein ligase): involved in, NAS PMID:26911690

Identifier: GO:1905281
Synonyms: positive regulation of retrograde (endosome to Golgi) transport; up regulation of retrograde (endosome to Golgi) transport; up regulation of retrograde transport, endosome to Golgi; up-regulation of retrograde (endosome to Golgi) transport; up-regulation of retrograde transport, endosome to Golgi; upregulation of retrograde (endosome to Golgi) transport
Parent terms: is a positive regulation of intracellular transport; is a regulation of retrograde transport, endosome to Golgi
Regulates: positively regulates retrograde transport, endosome to Golgi
